negative regulation of transcription by RNA polymerase II (GO:0000122)
Rattus norvegicus, miEAA, GO Annotations indirect mature

microRNAs (69):
- rno-let-7a-5p
- rno-let-7d-3p
- rno-let-7i-5p
- rno-miR-1-3p
- rno-miR-101a-3p
- rno-miR-103-3p
- rno-miR-106b-5p
- rno-miR-107-3p
- rno-miR-125b-5p
- rno-miR-127-3p
- rno-miR-128-3p
- rno-miR-129-5p
- rno-miR-132-3p
- rno-miR-133a-3p
- rno-miR-135a-5p
- rno-miR-138-5p
- rno-miR-140-5p
- rno-miR-141-3p
- rno-miR-145-5p
- rno-miR-146a-5p
- rno-miR-146b-5p
- rno-miR-150-5p
- rno-miR-16-5p
- rno-miR-17-5p
- rno-miR-181a-5p
- rno-miR-182
- rno-miR-18a-5p
- rno-miR-192-5p
- rno-miR-195-5p
- rno-miR-199a-5p
- rno-miR-19b-3p
- rno-miR-200a-3p
- rno-miR-200b-3p
- rno-miR-200c-3p
- rno-miR-203a-3p
- rno-miR-206-3p
- rno-miR-208a-3p
- rno-miR-20a-5p
- rno-miR-21-5p
- rno-miR-212-3p
- rno-miR-214-3p
- rno-miR-215
- rno-miR-221-3p
- rno-miR-222-3p
- rno-miR-24-3p
- rno-miR-26b-5p
- rno-miR-27a-3p
- rno-miR-27a-5p
- rno-miR-27b-3p
- rno-miR-29a-3p
- rno-miR-29b-3p
- rno-miR-30a-5p
- rno-miR-30b-5p
- rno-miR-30c-5p
- rno-miR-31a-5p
- rno-miR-322-5p
- rno-miR-34a-3p
- rno-miR-34a-5p
- rno-miR-351-3p
- rno-miR-378a-3p
- rno-miR-429
- rno-miR-433-3p
- rno-miR-450a-5p
- rno-miR-499-5p
- rno-miR-7a-5p
- rno-miR-7b
- rno-miR-93-5p
- rno-miR-96-5p
- rno-miR-9a-5p
